Set: candidiasis
Species: Homo sapiens
Database: Harmonizome dataset GeneRIF Biological Term Annotations
Description: An opportunistic mycosis that involves fungal infection of the mouth, throat, skin, scalp, vagina, fingers, nails, bronchi, lungs, heart and brain by Candida species, of which Candida albicans is the most common. Systemic Candida infections are usually confined to severely immunocompromised persons. (Human Disease Ontology, DOID_1508)
Set type: biological term
Association: gene-biological term associations from literature-supported statements describing functions of genes
Measurement: association by literature curation

Genes (27):
AIRE CARD9 CST2 CX3CR1 CXCL10 DEFA5 DEFB1 DEFB4A IDO1 IFNG IL10 IL17A IL1RN IL22 IL4 LGALS3 MAPK14 MBL2 NFKB1 PTPN22 SLPI STAT1 STATH TLR2 TLR3
TNF WASL
